Organism: Homo sapiens
Source: Enrichr library GTEx Tissues V8 2023
Set type: genes expressed above or below average in a tissue or tissue sample
Resource: https://gtexportal.org/home/

Up-regulated or higher (100):
- TSPAN33 (tetraspanin 33)
- BRCA2 (BRCA2 DNA repair associated)
- GPR55 (G protein-coupled receptor 55)
- ATAD5 (ATPase family AAA domain containing 5)
- CD86 (CD86 molecule)
- OAS2 (2'-5'-oligoadenylate synthetase 2)
- MYBL2 (MYB proto-oncogene like 2)
- AICDA (activation induced cytidine deaminase)
- BLM (BLM RecQ like helicase)
- E2F7 (E2F transcription factor 7)
- FSBP (fibrinogen silencer binding protein)
- FCER2 (Fc epsilon receptor II)
- ANGPTL6 (angiopoietin like 6)
- PTPN22 (protein tyrosine phosphatase non-receptor type 22)
- PAX5 (paired box 5)
- TIFA (TRAF interacting protein with forkhead associated domain)
- CD80 (CD80 molecule)
- LPXN (leupaxin)
- RAD54B (RAD54 homolog B)
- SCIMP (SLP adaptor and CSK interacting membrane protein)
- P2RY10 (P2Y receptor family member 10)
- LY75 (lymphocyte antigen 75)
- HLA-DQA1 (major histocompatibility complex, class II, DQ alpha 1)
- BFSP2 (beaded filament structural protein 2)
- SLAMF1 (signaling lymphocytic activation molecule family member 1)
- CENPM (centromere protein M)
- USP18 (ubiquitin specific peptidase 18)
- IKZF3 (IKAROS family zinc finger 3)
- CD79A (CD79a molecule)
- ITGB7 (integrin subunit beta 7)
- RUMY4 (RUMY family member 4)
- CD70 (CD70 molecule)
- HLA-DOA (major histocompatibility complex, class II, DO alpha)
- STAT1 (signal transducer and activator of transcription 1)
- SP140 (SP140 nuclear body protein)
- WDFY4 (WDFY family member 4)
- APELA (apelin receptor early endogenous ligand)
- LGALS14 (galectin 14)
- CLNK (cytokine dependent hematopoietic cell linker)
- CD226 (CD226 molecule)
- GCSAM (germinal center associated signaling and motility)
- GPR15 (G protein-coupled receptor 15)
- FAM111B (FAM111 trypsin like peptidase B)
- CLEC17A (C-type lectin domain containing 17A)
- TCL1A (TCL1 family AKT coactivator A)
- SPIB (Spi-B transcription factor)
- CD27 (CD27 molecule)
- TMSB15B (thymosin beta 15B)
- SPN (sialophorin)
- BTLA (B and T lymphocyte associated)
- PLCG2 (phospholipase C gamma 2)
- SLAMF7 (SLAM family member 7)
- IL40 (interleukin 40)
- TLR10 (toll like receptor 10)
- OR2T3 (olfactory receptor family 2 subfamily T member 3)
- CCNI2 (cyclin I family member 2)
- POU2AF1 (POU class 2 homeobox associating factor 1)
- AHRR (aryl hydrocarbon receptor repressor)
- IRF4 (interferon regulatory factor 4)
- HVCN1 (hydrogen voltage gated channel 1)
- STAP1 (signal transducing adaptor family member 1)
- TNFRSF17 (TNF receptor superfamily member 17)
- SERPINB10 (serpin family B member 10)
- TNFRSF8 (TNF receptor superfamily member 8)
- MCM2 (minichromosome maintenance complex component 2)
- OAS3 (2'-5'-oligoadenylate synthetase 3)
- CPOX (coproporphyrinogen oxidase)
- MYL12BP2 (MYL12B pseudogene 2)
- ITGA4 (integrin subunit alpha 4)
- ADGRG5 (adhesion G protein-coupled receptor G5)
- IL23R (interleukin 23 receptor)
- SKAP1 (src kinase associated phosphoprotein 1)
- APOBEC3G (apolipoprotein B mRNA editing enzyme catalytic subunit 3G)
- MX1 (MX dynamin like GTPase 1)
- PI4K2B (phosphatidylinositol 4-kinase type 2 beta)
- FCRLA (Fc receptor like A)
- MCOLN2 (mucolipin TRP cation channel 2)
- CLEC2D (C-type lectin domain family 2 member D)
- CCR6 (C-C motif chemokine receptor 6)
- ESCO2 (establishment of sister chromatid cohesion N-acetyltransferase 2)
- IL21R (interleukin 21 receptor)
- APOBEC3F (apolipoprotein B mRNA editing enzyme catalytic subunit 3F)
- SNX25 (sorting nexin 25)
- TLR7 (toll like receptor 7)
- ZNF318 (zinc finger protein 318)
- PNOC (prepronociceptin)
- NUP210 (nucleoporin 210)
- TNFSF9 (TNF superfamily member 9)
- IL4I1 (interleukin 4 induced 1)
- GNGT2 (G protein subunit gamma transducin 2)
- IFI44L (interferon induced protein 44 like)
- PIK3R6 (phosphoinositide-3-kinase regulatory subunit 6)
- APOBEC3H (apolipoprotein B mRNA editing enzyme catalytic subunit 3H)
- BLNK (B cell linker)
- IKZF2 (IKAROS family zinc finger 2)
- SIT1 (signaling threshold regulating transmembrane adaptor 1)
- TNFRSF13B (TNF receptor superfamily member 13B)
- WNT10A (Wnt family member 10A)
- TNF (tumor necrosis factor)
- IRF5 (interferon regulatory factor 5)

Set: Cells - EBV-transformed Lymphocytes Male 30-39
